Transcription factor: MSANTD4 (Myb/SANT DNA binding domain containing 4 with coiled-coils)
Species: Homo sapiens
Database: ChEA3 tissue library, brain
Content: genes co-expressed with the factor in samples of this tissue

Co-expressed genes (300):
KRTAP13-2, RP11-432M8.12, OR51A3P, OR5S1P, XKR3, SNRPEP10, GPR78, CTD-3187F8.12, AL672296.1, ELOA2, NKAIN1P1, REXO1L6P, ELOA3BP, ZNF280D, RUFY3, RPA3, ARMC8, RP11-841C19.1, TRIM33, TFEC, RP11-639E23.1, U2SURP, MON2, CRYZL1, WDR47,
KLHL24, PHACTR1, ARL6IP1P3, PDS5B, HMGCS1, IQCF3, ANKRD13C, STPG3, GAPDHP52, DPY30, GNL3L, RP11-624D20.1, RP11-330C7.3, APC, TAOK1, PJA2, PLEKHA1, PA2G4P1, RP11-302K17.3, NKX2-1, LIFR, NTM, ACSL3, RNF103, DST,
CHSY3, ANK2, MARCHF6, RABGAP1L, MAP2, RLIM, CLASP2, MTND4P16, WDFY3, RAMAC, FEM1B, SEPTIN7, ETV5, DDAH1, TDRD1, BIRC6, SUB1, DDX6, FBXO11, RTN4, CDC42BPA, TNIK, MATR3, DNAJA2, VPS13C,
HECTD1, ADGRB3, ADGRL3, CDC42SE2, TBC1D23, MIB1, NEK7, ARHGEF12, ZYG11B, NCKAP1, DLX2, DNAJC3, SACS, FUT9, HERC1, MYO9A, UQCRB, UBR3, ARHGAP5, COX6C, BLTP1, OPTN, NF1, DENND4A, ATXN1,
UBE3A, KCNA3, PTPN4, GPC4, RBIS, EPS15, GRIA2, IL1RAPL1, KIF5C, SHC3, CSRNP3, CPEB4, SCN3A, CTD-2015B23.2, KPNA5, DLX5, CCDC88A, AKT3, CEP170, RP11-20I23.3, PCMTD1, GARIN2, DCLK1, KIDINS220, TRAPPC6B,
AKAP11, MACF1, NRSN1, MYCBP2, MYO5A, ATP6V1A, FTO, RB1CC1, BMPR2, CACNA2D1, PAK3, LRP1B, SPTBN1, TMEM212, CYLD, PRKAR1A, ZDBF2, ACSS3, PIKFYVE, NBEA, PCDH7, TMOD2, CHD9, SERINC1, DMXL2,
RGPD6, ATP2B1, LSAMP, ITPRID2, SCN1A, CHL1, FAT3, FAM171B, NR3C1, NTRK3, ATM, NRXN1, CSMD3, SEL1L, GUCY1A2, EXOC6B, USP34, SPRED1, DNAJB14, OPA1, FRYL, UHMK1, LMBRD2, PDE4DIP, PCDH9,
ZMYM2, CAMSAP2, USP32, TRIM2, ARHGAP21, DGKI, AFF4, FAM169A, BTBD1, CLTC, AL023806.1, RAPGEF2, TTC3, MED13, TRIM23, ZNF483, PCNX1, RALGAPA1, CPD, RYR3, TMEM132B, PDS5A, RAP2A, ODF2L, PRKCA,
HIPK3, RANBP2, PDP1, PLCG2, CEP350, ITFG1, LPGAT1, DYNC1H1, PPP1R9A, USP9X, ANKIB1, NLGN1, CHD6, DOP1A, RECQL5, SPAG9, ATP7B, PPFIA2, SESN3, RAPGEF6, EIF4A2, ZNF638, AKAP6, ARAP2, RAB3C,
SCAI, UGGT2, ZSCAN30, RAB6A, BCLAF1, ABCC13, LYST, IL6ST, SULT1B1, SNX13, MDGA2, MYORG, CDKL5, RELCH, LONRF2, DHDDS, SAMD12, BLTP3B, KIF21A, LRRTM2, NUDT4, OXR1, REEP3, SCN2A, SCARB2,
RPS6KC1, API5, ST8SIA3, TMEM170B, KIF5B, NR2C2, ZMAT3, RAB3GAP2, LRRTM3, FNIP1, FRY, PGM2L1, MINDY3, CLCN3, ATRNL1, SERF1A, SLC8A1, BTBD8, LRRN3, SECISBP2L, GABRA2, PDE4D, RIMBP3, IL2RA, DNAJC10,
MAN1A2, MTMR4, ZNF25, DCAKD, TASOR2, TMEM106B, SGIP1, RGS6, FRRS1L, ATAD1, NDUFS1, ITPR2, HRNR, SEMA6D, GNAQ, GPD2, ATP8A1, JMY, KIF3A, GRIA3, GPR158, ROBO2, CNTN1, SLC4A4, RP1-168P16.3
